# MACF1 human tf ARCHS4 coexpression

Organism: Homo sapiens
Source: Enrichr library ARCHS4 TFs Coexp
Set type: genes whose expression correlates most with the named gene across public RNA-seq samples
Resource: http://amp.pharm.mssm.edu/archs4

Genes (299):
AAK1, ADAM32, ADD1, AFF1, AFF4, AHNAK, AKAP11, AKAP13, ANKFY1, ANKRD17, ANKRD44, AOPEP, AP000769.1, ARAP2, ARFGEF1, ARFGEF2, ARHGAP21, ARHGAP26, ARHGAP35, ARHGEF12, ARID1B, ASH1L, ASXL2, ATG2B, ATM,
ATP11A, ATP11B, ATP2B4, ATP8A1, ATXN1, B4GALNT2, BCL2, BDP1, BIRC6, BIVM-ERCC5, BLOC1S6, BLTP1, BLTP2, BMPR2, BOD1L1, BTAF1, CACNA1C, CCSER2, CDK13, CEP192, CEP350, CFLAR, CHD2, CHD3, CHD8,
CICP14, CLASP1, COL11A1, CPLANE1, CREBBP, CRYBG3, CUL9, CYLD, DDHD1, DDX17, DDX6, DENND11, DENND4C, DGKH, DICER1, DIP2B, DMXL1, DMXL2, DNAH1, DNAJC10, DNAJC13, DNHD1, DNM1P47, DOCK1, DOCK10,
DOCK11, DOCK2, DOCK4, DOCK8, DOCK9, DST, DYNC1H1, DYRK1A, ECPAS, ELK4, EP300, EPB41, EPB41L2, EPG5, ERBIN, ESYT2, ETS1, EXOC6B, FAM13B, FAM241A, FAT1, FAT4, FLNA, FNDC3B, FRK,
FRY, FRYL, GOLGB1, GPATCH2L, GVINP1, HAPSTR1, HECTD1, HECTD4, HELZ, HERC1, HERC2, HERC2P2, HIPK2, HIVEP2, HTT, HUWE1, IGF2R, IL6ST, INPP4A, INSYN2B, INTU, IQGAP1, ITGA4, ITGAV, ITPR2,
ITSN2, JCAD, JMJD1C, KAT6A, KDM3B, KDM7A, KIAA1328, KIF13A, KMT2A, KMT2C, KMT2D, LAMA2, LIMD1, LNPEP, LPP, LRBA, LRP1, LRRK2, LYST, MAML2, MAP3K1, MAP3K5, MARF1, MBNL1, MDM4,
MECP2, MED13, MED13L, MGA, MICAL3, MON2, MPRIP, MTCL2, MTOR, MYCBP2, MYH9, MYLK, MYO5A, MYO9A, MYOCD, MYSM1, N4BP2L2, NCOR1, NFAT5, NIPBL, NOTCH2, NOTCH2NLA, NR2C2, NRSN1, NSD1,
NUFIP2, NUMA1, OGT, PALLD, PARP14, PCNX1, PDS5A, PEAK1, PHF3, PICALM, PIEZO2, PIK3R1, PIKFYVE, PLCG2, PPP1R12B, PRKDC, PRR14L, PRRC2B, PRRC2C, PTAR1, PTPRB, PTPRJ, PTPRM, PURB, RALGAPA1,
RALGAPA2, RALGAPB, RANBP2, RASGRF2, RBM33, RELCH, REV3L, RIC1, RICTOR, RLIM, RNF169, RNF213, ROCK2, RORA, RP11-124L9.2, RP11-274B21.1, RP11-686D22.10, RPAP2, SACS, SECISBP2L, SERTM2, SETD5, SETX, SF3B1, SFT2D2,
SIK3, SIPA1L1, SLC5A3, SLFN5, SLK, SLMAP, SMARCA2, SMCHD1, SMG1, SMG1P1, SMG1P3, SMG6, SON, SORL1, SPEN, SPG11, SPTAN1, SPTBN1, SRRM2, SSH2, STARD9, STRN, SYNE1, SYNE2, SYNE3,
SZT2, TACC1, TAF1, TANC1, TANC2, TAOK1, TASOR2, TCF20, TCP11L2, TEP1, TIGD1, TJP1, TLN1, TMEM14EP, TMEM63A, TNKS2, TNS1, TPR, TRAK2, TRAPPC10, TRIO, TRIP12, TRRAP, UBR4, UBR5,
UGGT1, URB1, USP24, USP34, UTRN, VCAN, VPS13A, VPS13B, VPS13C, WASH5P, WDFY3, WDR26, WNK1, YEATS2, YLPM1, ZBED6, ZBTB37, ZC3H11A, ZFYVE26, ZNF106, ZNF407, ZNF609, ZNF704, ZZEF1
